# Dyschromatopsia

Organism: Homo sapiens
Source: Enrichr library GeDiPNet 2023
Set type: genes associated with a disease
Resource: http://gedipnet.bicnirrh.res.in/

Genes (15):
PDE6H, TK2, ATF6, GUCA1A, PROM1, GUCY2D, PRPH2, PDE6C, OPN1SW, CNGB3, CNGA3, RPGR, TMEM126A, GNAT2, POLG
